# terconazole

Organism: Homo sapiens
Source: DrugCentral

Targets (21):
- ACHE (acetylcholinesterase (Yt blood group)): pIC50 4.666; enzyme
- ADRA1D (adrenoceptor alpha 1D): pKi 5.27; gpcr
- ADRA2A (adrenoceptor alpha 2A): pKi 6.433; gpcr
- ADRA2B (adrenoceptor alpha 2B): pKi 5.904; gpcr
- ADRA2C (adrenoceptor alpha 2C): pKi 7.215; gpcr
- CHRM1 (cholinergic receptor muscarinic 1): pKi 5.862; gpcr
- CHRM2 (cholinergic receptor muscarinic 2): pKi 5.338; gpcr
- CHRM3 (cholinergic receptor muscarinic 3): pKi 5.511; gpcr
- CHRM4 (cholinergic receptor muscarinic 4): pKi 5.718; gpcr
- CHRM5 (cholinergic receptor muscarinic 5): pKi 5.504; gpcr
- CYP51A1 (cytochrome P450 family 51 subfamily A member 1): pIC50 5.52; enzyme
- DRD1 (dopamine receptor D1): pKi 4.895; gpcr
- DRD3 (dopamine receptor D3): pKi 5.796; gpcr
- FYN (FYN proto-oncogene, Src family tyrosine kinase): pIC50 4.963; kinase
- HTR2A (5-hydroxytryptamine receptor 2A): pKi 5.632; gpcr
- HTR2C (5-hydroxytryptamine receptor 2C): pKi 5.438; gpcr
- SIGMAR1 (sigma receptor chaperone 1): pKi 6.67; membrane receptor
- SLC28A1 (solute carrier family 28 member 1): pKi 5.373; transporter
- SLC6A2 (solute carrier family 6 member 2): pKi 4.599; transporter
- SLC6A3 (solute carrier family 6 member 3): pKi 5.362; transporter
- SLC6A4 (solute carrier family 6 member 4): pKi 5.216; transporter
